Organism: Homo sapiens
Source: Orphanet rare diseases and associated genes

Associated genes (1):
- NALCN (sodium leak channel, non-selective): disease-causing germline mutation(s), PMID:23749988 PMID:24075186

Disease: Hypotonia-speech impairment-severe cognitive delay syndrome due to NALCN deficiency
Identifier: ORPHA:700336
Parent terms: is a Hypotonia-speech impairment-severe cognitive delay syndrome
